# CSRP2BP

Organism: Homo sapiens
Source: Harmonizome dataset Pathway Commons Protein-Protein Interactions
Set type: interacting protein
Association: protein-protein associations from low-throughput or high-throughput protein-protein interaction data
Measurement: association by data aggregation

CSRP2 binding protein. CSRP2 is a protein containing two LIM domains, which are double zinc finger motifs found in proteins of diverse function. CSRP2 and some related proteins are thought to act as protein adapters, bridging two or more proteins to form a larger protein complex. The protein encoded by this gene binds to one of the LIM domains of CSRP2 and contains an acetyltransferase domain. Although the encoded protein has been detected in the cytoplasm, it is predominantly a nuclear protein. Alternatively spliced transcript variants have been described. [provided by RefSeq, Jun 2011] (NCBI Entrez Gene Database, 57325)

Genes (11):
CSRP2, ZZZ3, YEATS2, H3C15, WDR5, MBIP, H3C2, SGF29, SUMO2, KAT2A, CUL4A

Link: http://www.ncbi.nlm.nih.gov/gene/57325
